congenital myopathy 4A
Caenorhabditis elegans, Alliance of Genome Resources disease annotations

A congenital myopathy that is characterized by skeletal muscle weakness, particularly in the muscles of the shoulders, upper arms, hips, and thighs.

Identifier: DOID:0080102
Synonyms: CFTD; CMYO4A; congenital fiber-type disproportion; congenital myopathy 4A, autosomal dominant; congenital myopathy with fiber-type disproportion; SEPN1-related disorders
Parent terms: is a autosomal dominant disease; is a physical disorder; is a congenital myopathy
Evidence codes: IEA electronic annotation

Associated genes (1):
- lev-11 (Levamisole resistant protein 11;Tropomyosin;Tropomyosin isoforms a/b/d/f;Tropomyosin isoforms c/e): implicated via orthology, IEA based on TPM2 (Hsa), TPM3 (Hsa)
